microRNA set: Myotonic Dystrophy
Species: Homo sapiens
Database: miEAA, MNDR precursor

microRNAs (12):
- hsa-mir-1184-1
- hsa-mir-124-2
- hsa-mir-124-3
- hsa-mir-151a
- hsa-mir-1972-1
- hsa-mir-203a
- hsa-mir-371a
- hsa-mir-451a
- hsa-mir-486-1
- hsa-mir-509-1
- hsa-mir-663a
- hsa-mir-664a
